# immunodeficiency 129

Organism: Homo sapiens
Source: Alliance of Genome Resources disease annotations
Evidence codes: IAGP association of genotype and phenotype

A T cell deficiency that is characterized by recurrent bacterial, viral, and fungal infections beginning in the first or second decades of life and that has material basis in homozygous mutation in the RHOH gene on chromosome 4p14.

Associated genes (1):
- RHOH (ras homolog family member H): implicated, IAGP

Identifier: DOID:0061094
Synonyms: epidermodysplasia verruciformis 4; epidermodysplasia verruciformis, susceptibility to, 4; EV4; IMD129
Parent terms: is a T cell deficiency; is a epidermodysplasia verruciformis
